Disease: combined deficiency of vitamin K-dependent clotting factors 1
Species: Rattus norvegicus
Database: Rat Genome Database disease ontology annotations
Description: A hereditary combined deficiency of vitamin K-dependent clotting factors that has material basis in homozygous or compound heterozygous mutation in the GGCX gene on chromosome 2p11.2.
Identifier: DOID:0112173
Synonyms: Factors II, VII, IX, And X, Combined Deficiency Of; Familial Multiple Coagulation Factor Deficiency III; FMFD III; Glutamic Acid, Deficient Gamma-Carboxylation Of; MCFD3; Multiple Coagulation Factor Deficiency III
Parent terms: is a autosomal recessive disease; is a hereditary combined deficiency of vitamin K-dependent clotting factors
Evidence codes: ISO sequence orthology

Genes annotated directly (1):
- Ggcx (gamma-glutamyl carboxylase): ISO from CTD; ISO from OMIM; ISO from ClinVar PMID:15287948; 2 more
